Muscle hematoma
Homo sapiens, DisGeNET, all sources

UMLS: C0240412
Class: Injury or Poisoning

Score 0.1 to 0.3 (6):
F2, F7, F10, F13A1, F13B, SERPINF2
